Organism: Homo sapiens
Source: miEAA, miRPathDB GO Biological process mature

microRNAs (1):
hsa-miR-203a-3p

microRNA set: regulation of superoxide dismutase activity
